KANSL2 (Homo sapiens): relations recorded in MSigDB transcription factor motif sets

KANSL2 has its expression controlled by FOXF2; SP1; STAT5A; YY1.